Transcobalamin 1 deficiency
Homo sapiens, Enrichr library Rare Diseases AutoRIF Gene Lists

Set type: genes associated with a disease
Resource: https://amp.pharm.mssm.edu/geneshot/

Genes (49):
KIT, BHMT, PMS2, PNP, GPI, BCR, SLC19A2, MTHFR, MYC, ADA, G6PD, CBS, TCN2, OCM, EGF, AK1, COMT, MAF, FOLH1, POLE, PRKN, LDLR, PIP, CBL, MMUT,
CD320, LMBRD1, CDA, C3, SCD, BHMT2, APOE, MTRR, EGFR, CASP3, RFC1, MTR, MPO, FUT2, MAL, CAD, LAMP1, SP1, ADO, MTHFD1, HP, GALE, TCN1, RHO
